Mycobacterium tuberculosis H37Rv: curated Gene Ontology annotations (part 9 of 12)
Source: UniProt-GOA
Evidence codes: EXP inferred from experiment; HDA high-throughput direct assay; HEP high-throughput expression pattern; IC inferred by curator; IDA direct assay; IEP expression pattern; IGC genomic context; IGI genetic interaction; IMP mutant phenotype; IPI physical interaction; ISS sequence or structural similarity; NAS non-traceable author statement; TAS traceable author statement

polyketide synthase complex (cellular component, GO:0034081)
- ppsE: part of, IMP PMID:19197369
- ppsD (Phenolphthiocerol/phthiocerol polyketide synthase subunit D): part of, ISS
- pks11 (Methyl-branched alkylpyrone synthesis polyketide synthase-like Pks11): part of, IMP PMID:12941968
- msl3 (Mycolipanoate synthase): part of, NAS PMID:12207710
- ppsC (Phenolphthiocerol/phthiocerol polyketide synthase subunit C): part of, ISS
- ppsB: part of, ISS
- ppsA: part of, ISS
- pks10 (Polyketide synthase-like Pks10): part of, IMP PMID:12730158

pore complex (cellular component, GO:0046930)
- mctB: part of, IMP PMID:18434314

proteasome accessory complex (cellular component, GO:0022624)
- bpa: part of, IDA PMID:25469515

proteasome core complex, alpha-subunit complex (cellular component, GO:0019773)
- prcA: part of, IDA PMID:20461058; part of, IDA PMID:16468985; part of, IDA PMID:19759536

proteasome core complex, beta-subunit complex (cellular component, GO:0019774)
- prcB: part of, IDA PMID:20461058; part of, IDA PMID:16468985; part of, IDA PMID:19759536

proteasome-activating nucleotidase complex (cellular component, GO:0022623)
- mpa: part of, IDA PMID:19836337; part of, IDA PMID:20203624

protein-DNA complex (cellular component, GO:0032993)
- ricR: part of, IMP PMID:21166899; part of, EXP PMID:21166899
- csoR: part of, EXP PMID:17143269
- hupB: part of, IPI with RefSeq:NC_000962.3 PMID:24858079
- zur: part of, IPI with RefSeq:NC_000962.3 PMID:17098899

protein-containing complex (cellular component, GO:0032991)
- accD5: part of, IPI with UniProtKB:P96886, UniProtKB:P96890 PMID:16385038
- birA: part of, IDA PMID:20169168
- esxS: part of, IDA PMID:20629176
- cysO: part of, IDA PMID:18771296
- cysM: part of, IDA PMID:18771296
- esxR: part of, IDA PMID:20629176
- gpmA: part of, IDA PMID:15735341

proton-transporting ATP synthase complex (cellular component, GO:0045259)
- atpE (ATP synthase subunit c): part of, IDA PMID:17496888

pyruvate dehydrogenase complex (cellular component, GO:0045254)
- aceE: part of, IDA PMID:16045627
- kgd: part of, IDA PMID:16045627
- dlaT: part of, IDA PMID:16045627
- lpdC: part of, IDA PMID:16045627

ribonucleoside-diphosphate reductase complex (cellular component, GO:0005971)
- nrdE: part of, IDA PMID:9335290
- nrdF2: part of, IDA PMID:9335290

ribosome (cellular component, GO:0005840)
- obg: located in, IDA PMID:21352546

sulfate adenylyltransferase complex (ATP) (cellular component, GO:0009336)
- cysD: part of, IDA PMID:15184554
- cysNC: part of, IDA PMID:15184554

urease complex (cellular component, GO:0035550)
- ureB: part of, IDA PMID:7559354
- ureA: part of, IDA PMID:7559354
- ureC: part of, IDA PMID:7559354

'de novo' L-methionine biosynthetic process (biological process, GO:0071266)
- metB: involved in, IMP PMID:15576367

'de novo' NAD+ biosynthetic process from L-aspartate (biological process, GO:0034628)
- nadA: involved in, IDA PMID:18803397

2-oxoglutarate metabolic process (biological process, GO:0006103)
- kgd: involved in, IDA PMID:20416504

3'-phosphoadenosine 5'-phosphosulfate metabolic process (biological process, GO:0050427)
- cysQ: involved in, IDA PMID:18454554
- stf0: involved in, IDA PMID:15866533

5-phosphoribose 1-diphosphate biosynthetic process (biological process, GO:0006015)
- prs: involved in, IDA PMID:21045009; involved in, IDA PMID:21085589

5-phosphoribose 1-diphosphate metabolic process (biological process, GO:0046391)
- trpC: involved in, IDA PMID:16337227

AMP salvage (biological process, GO:0044209)
- adk: involved in, IDA PMID:12793861

Actinobacterium-type cell wall biogenesis (biological process, GO:0071766)
- fadD23 (Long-chain-fatty-acid--AMP ligase FadD23): involved in, IMP PMID:17768256
- fadD29: involved in, IDA PMID:20553505; involved in, IMP PMID:20553505
- fadD32: involved in, IMP PMID:15042094
- fadD30: involved in, IMP PMID:15042094
- ppsE: involved in, IMP PMID:19197369
- fadD26: involved in, IDA PMID:20553505
- pks1 (Putative inactive phenolphthiocerol synthesis polyketide synthase type I Pks1): involved in, IMP PMID:12138124
- embA: involved in, IMP PMID:18174142
- whiB3: involved in, IDA PMID:19680450
- ppsC: involved in, ISS
- fadD15: involved in, IDA PMID:15042094
- espA: involved in, IDA PMID:20585630
- fadD19: involved in, IDA PMID:15042094
- fadD22: involved in, IDA PMID:20553505; involved in, IMP PMID:20553505
- cmaA2: involved in, IDA PMID:19477414
- fadD17: involved in, IDA PMID:15042094
- glf: involved in, IDA PMID:9692181
- mmpL3: involved in, IDA PMID:22344175; involved in, IMP PMID:22252828

D-alanine biosynthetic process (biological process, GO:0030632)
- alr: involved in, IDA PMID:11267762

D-amino acid catabolic process (biological process, GO:0019478)
- dao: involved in, ISS

D-glucose transmembrane transport (biological process, GO:1904659)
- PPE51: involved in, IMP PMID:32139546

DIM/DIP cell wall layer assembly (biological process, GO:0071770)
- Rv2949c: involved in, IMP PMID:16210318
- fadD28: involved in, IMP PMID:11279114
- lppX: involved in, IDA PMID:16541102
- papA5: involved in, IDA PMID:15749014; involved in, IMP PMID:15070765
- Rv2959c: involved in, IMP PMID:15292265
- ppsE: involved in, IDA PMID:15749014
- fadD26: involved in, IDA PMID:15749014; involved in, IMP PMID:11279114
- pks1: involved in, IMP PMID:12730158
- ppsD: involved in, IDA PMID:15749014
- Rv2952: involved in, IDA PMID:19648652; involved in, IMP PMID:15292265
- drrB: involved in, IMP PMID:15715645
- pks11: involved in, IMP PMID:15715645
- ppsC: involved in, IDA PMID:15749014
- ppsB: involved in, IDA PMID:15749014
- Rv2953: involved in, IMP PMID:17468241
- pks7 (Probable polyketide synthase Pks7): involved in, IMP PMID:12855735
- tesA: involved in, IMP PMID:15715645
- ppsA: involved in, IDA PMID:15749014
- pks10: involved in, IMP PMID:12730158

DNA alkylation repair (biological process, GO:0006307)
- alkA (Probable bifunctional transcriptional activator/DNA repair enzyme AlkA): involved in, IDA PMID:12540583
- ogt: involved in, IDA PMID:12540583

DNA damage response (biological process, GO:0006974)
- ruvA: involved in, IEP PMID:11443079
- recA: involved in, IEP PMID:11443079; involved in, IGI PMID:9171394
- lexA: involved in, IEP PMID:11443079
- ssb: involved in, IEP PMID:11443079
- dnaB: involved in, IEP PMID:11443079
- uvrA: involved in, IEP PMID:11443079
- ruvC (Crossover junction endodeoxyribonuclease RuvC): involved in, IEP PMID:11443079; involved in, IEP PMID:19915023

DNA protection (biological process, GO:0042262)
- lsr2: involved in, IDA PMID:19237572
- groEL1: involved in, IDA PMID:19528065

DNA repair (biological process, GO:0006281)
- nei2: involved in, IDA PMID:20031487
- nth: involved in, IDA PMID:20031487
- dnaE2 (Error-prone DNA polymerase): involved in, IDA PMID:20615954
- fpg2: NOT involved in, IDA PMID:20031487; involved in, IMP PMID:18457574
- nei1: involved in, IDA PMID:20031487; involved in, IMP PMID:18457574
- Rv3395c (Uncharacterized protein Rv3395c): involved in, IDA PMID:20615954
- Rv3394c (UmuC domain-containing protein): involved in, IDA PMID:20615954
- fpg1: involved in, IDA PMID:20031487

DNA replication (biological process, GO:0006260)
- nrdE: involved in, IDA PMID:7961427
- nrdF2: involved in, IMP PMID:19028890

DNA replication, synthesis of primer (biological process, GO:0006269)
- ligD: involved in, IDA PMID:16023671

DNA strand invasion (biological process, GO:0042148)
- recA: involved in, IDA PMID:10074373

DNA topological change (biological process, GO:0006265)
- gyrA: involved in, IDA PMID:11266418

DNA-templated transcription termination (biological process, GO:0006353)
- rho: involved in, IDA PMID:25999346

GMP biosynthetic process (biological process, GO:0006177)
- hpt: involved in, IDA PMID:19362594
- guaB: involved in, IDA PMID:21081761

GTP biosynthetic process (biological process, GO:0006183)
- ppk2: involved in, IMP PMID:19843229

IMP biosynthetic process (biological process, GO:0006188)
- hpt: involved in, IDA PMID:19362594

IMP catabolic process (biological process, GO:0006204)
- guaB: involved in, IDA PMID:20491506; involved in, IDA PMID:21081761

L-arginine biosynthetic process (biological process, GO:0006526)
- argF: involved in, IMP PMID:1406593; involved in, IMP PMID:12011001
- argA: involved in, IDA PMID:15838030

L-ascorbic acid biosynthetic process (biological process, GO:0019853)
- Rv1771: involved in, IDA PMID:16956367

L-cysteine biosynthetic process (biological process, GO:0019344)
- mec: involved in, IDA PMID:16104727
- cysK1: involved in, IDA PMID:17567578
- cysO: involved in, IDA PMID:16104727
- metB: involved in, IMP PMID:15576367
- moeZ: involved in, IDA PMID:16104727; involved in, TAS
- cysM: involved in, IDA PMID:18799456
- cysK2: involved in, IDA PMID:25022854; involved in, TAS
- cysE: involved in, TAS

L-cysteine catabolic process (biological process, GO:0019448)
- cds1: involved in, IDA PMID:34439535

L-glutamate catabolic process (biological process, GO:0006538)
- pknG: involved in, IMP PMID:15186418

L-glutamine biosynthetic process (biological process, GO:1901704)
- glnA1: involved in, IMP PMID:17057098; involved in, IMP PMID:12819079; involved in, IDA PMID:7937767

L-glutamine catabolic process (biological process, GO:0006543)
- pknG: involved in, IMP PMID:15186418

L-histidine biosynthetic process (biological process, GO:0000105)
- hisG: involved in, IDA PMID:12511575; involved in, IDA PMID:18778048
- priA (Phosphoribosyl isomerase A): involved in, IMP PMID:12634849
- hisN: involved in, ISS PMID:16901339

L-isoleucine catabolic process (biological process, GO:0006550)
- ilvX: involved in, ISS
- ilvG: involved in, ISS
- ilvB2 (Putative acetolactate synthase large subunit IlvB2): involved in, ISS
- ilvB1: involved in, IDA PMID:16111681; involved in, IMP PMID:19542000

L-leucine biosynthetic process (biological process, GO:0009098)
- leuD: involved in, IMP PMID:10768986
- leuA: involved in, IDA PMID:11911456; involved in, IDA PMID:16684501; involved in, IDA PMID:16846242

L-lysine biosynthetic process (biological process, GO:0009085)
- dapB: involved in, IDA PMID:12962488
- asd: involved in, IDA PMID:7910936; involved in, IDA PMID:15752328; involved in, IDA PMID:18323599
- dapA: involved in, IDA PMID:18054225
- lysA: involved in, IDA PMID:8440471
- dapF: involved in, IDA PMID:16907737; involved in, IDA PMID:18269631
- ask: involved in, IDA PMID:7910936

L-methionine biosynthetic process (biological process, GO:0071265)
- hom: involved in, ISS

L-methionine catabolic process (biological process, GO:0009087)
- ahcY: involved in, IDA PMID:18815415

L-methionine salvage (biological process, GO:0071267)
- ilvE: involved in, IDA PMID:15471546

L-phenylalanine biosynthetic process (biological process, GO:0009094)
- pheA: involved in, IDA PMID:15753077

L-proline biosynthetic process (biological process, GO:0055129)
- proC: involved in, IDA PMID:16199181

L-serine biosynthetic process (biological process, GO:0006564)
- serA: involved in, IDA PMID:15668250; involved in, IDA PMID:17761677; involved in, IDA PMID:18627175

L-serine metabolic process (biological process, GO:0006563)
- glyA2: involved in, IDA PMID:12913008
- glyA1: involved in, IDA PMID:12913008

L-threonine biosynthetic process (biological process, GO:0009088)
- thrC: involved in, IMP PMID:18621388
- hom: involved in, ISS

L-threonine metabolic process (biological process, GO:0006566)
- ilvA: involved in, ISS

L-tryptophan biosynthetic process (biological process, GO:0000162)
- trpC: involved in, IDA PMID:16487066; involved in, IDA PMID:19364491
- trpE: involved in, IDA PMID:18952181
- priA: involved in, IMP PMID:12634849
- trpB: involved in, IDA PMID:19430702

L-tyrosine biosynthetic process (biological process, GO:0006571)
- tyrA: involved in, NAS PMID:16889979

L-valine biosynthetic process (biological process, GO:0009099)
- ilvX: involved in, ISS
- ilvG: involved in, ISS
- ilvB2: involved in, ISS
- ilvB1: involved in, IDA PMID:16111681; involved in, IMP PMID:19542000

Mo-molybdopterin cofactor biosynthetic process (biological process, GO:0006777)
- moaE2 (Molybdopterin synthase catalytic subunit 2): involved in, IDA PMID:20971904
- moaE1 (Molybdopterin synthase catalytic subunit 1): involved in, IDA PMID:20971904
- moaX (Molybdopterin synthase catalytic subunit 1): involved in, IDA PMID:20971904

N-terminal protein amino acid acetylation (biological process, GO:0006474)
- rimI: involved in, IDA PMID:27353550

NAD+ biosynthetic process (biological process, GO:0009435)
- pncB2: involved in, IMP PMID:18490451
- nadE: involved in, IDA PMID:9620974
- pncB1: involved in, IMP PMID:18490451
- nadC: involved in, IDA PMID:9862811

NAD+ biosynthetic process via the salvage pathway (biological process, GO:0034355)
- pncB2: involved in, IMP PMID:18490451
- pncB1: involved in, IMP PMID:18490451

NADP+ biosynthetic process (biological process, GO:0006741)
- ppnK: involved in, IDA PMID:11006082; involved in, IMP PMID:15182203

NADP+ catabolic process (biological process, GO:0006742)
- sapM: involved in, IDA PMID:11073936

RNA catabolic process (biological process, GO:0006401)
- relE: involved in, IDA PMID:19114484
- Rv2228c: involved in, IDA PMID:20363939
- relK: involved in, IDA PMID:19114484
- relG: involved in, IDA PMID:19114484

S-adenosylmethionine metabolic process (biological process, GO:0046500)
- pcaA: involved in, IDA PMID:11756461
- cmaA1: involved in, IDA PMID:11756461
- cmaA2: involved in, IDA PMID:11756461

TMP metabolic process (biological process, GO:0046044)
- tmk: involved in, IDA PMID:11469859

TTP catabolic process (biological process, GO:0046047)
- mazG: involved in, IDA PMID:20529853

UDP biosynthetic process (biological process, GO:0006225)
- pyrH: involved in, IDA PMID:21035424

UDP-D-galactose metabolic process (biological process, GO:0052573)
- glfT2: involved in, IDA PMID:11304545

UDP-N-acetylglucosamine biosynthetic process (biological process, GO:0006048)
- glmU: involved in, IDA PMID:18573680

UDP-alpha-D-glucose metabolic process (biological process, GO:0006011)
- gpgS: involved in, IDA PMID:18221489

UTP catabolic process (biological process, GO:0046052)
- mazG: involved in, IDA PMID:20529853

UV protection (biological process, GO:0009650)
- recA: involved in, IMP PMID:1909321
- uvrD1: involved in, IMP PMID:17376770

XMP biosynthetic process (biological process, GO:0097293)
- guaB: involved in, IDA PMID:20491506

acquisition of nutrients from host (biological process, GO:0044002)
- spmT: involved in, IDA PMID:26036301

acyl-CoA metabolic process (biological process, GO:0006637)
- mcr: involved in, IDA PMID:15632186
- acpM: involved in, IDA PMID:11373295

adenosine catabolic process (biological process, GO:0006154)
- punA: NOT involved in, IDA PMID:19416718

adenosine metabolic process (biological process, GO:0046085)
- ahcY: involved in, IDA PMID:18815415

adhesion of symbiont to host (biological process, GO:0044406)
- dnaK: NOT involved in, IDA PMID:19470749
- groEL2: involved in, IDA PMID:19470749
- mce1A: involved in, IMP PMID:12438361
- glcB: involved in, IDA (occurs in epithelial cell of lung) PMID:16677310

adhesion of symbiont to host cell (biological process, GO:0044650)
- glmU: involved in, IMP (occurs in neutrophil) PMID:26829648
- ahcY: involved in, IMP (occurs in neutrophil) PMID:26829648
- atsG: involved in, IMP (occurs in neutrophil) PMID:26829648
- PE_PGRS33: involved in, IMP PMID:11705904

adhesion of symbiont to host epithelial cell (biological process, GO:0044651)
- hbhA: involved in, IDA PMID:15914062

aerobic electron transport chain (biological process, GO:0019646)
- ndh: involved in, IDA PMID:15767566

alanine biosynthetic process (biological process, GO:0006523)
- panD: involved in, IDA PMID:12182836

alkane catabolic process (biological process, GO:0043448)
- alkB: involved in, IDA PMID:11872725

alpha-glucan catabolic process (biological process, GO:0030980)
- treY: involved in, IDA PMID:10658666
- treZ: involved in, IDA PMID:10658666

aminoglycoside antibiotic catabolic process (biological process, GO:0030649)
- aac: involved in, IDA PMID:11590162
- Rv3225c: involved in, IDA PMID:12715873
- eis: involved in, IMP PMID:19906990

ammonium transmembrane transport (biological process, GO:0072488)
- arfA: involved in, IDA PMID:21410778

arabinan biosynthetic process (biological process, GO:0035884)
- dprE2: involved in, IDA PMID:19299584
- dprE1: involved in, IDA PMID:19299584; involved in, IDA PMID:20934382

aromatic amino acid biosynthetic process (biological process, GO:0009073)
- aroB: involved in, IMP PMID:17586643

bacterial nucleoid DNA packaging (biological process, GO:0036386)
- hupB: involved in, IDA PMID:20824060
- groEL1: involved in, IDA PMID:19528065

base-excision repair (biological process, GO:0006284)
- ung: involved in, IDA PMID:12855717
- udgB: involved in, IDA PMID:17588829
- fpg1: involved in, IDA PMID:19496823

beta-glucan catabolic process (biological process, GO:0051275)
- Cel12b (Probable cellulase Cel12b): involved in, IDA PMID:20826214

beta-lactam antibiotic catabolic process (biological process, GO:0030655)
- blaC: involved in, IMP PMID:9145897
- Rv0406c: involved in, IDA PMID:18217931

biofilm matrix assembly (biological process, GO:0098785)
- hupB: acts upstream of or within positive effect, IDA PMID:29170282

biological process involved in interaction with host (biological process, GO:0051701)
- cyp125: involved in, IMP PMID:15928073
- vapC19 (Ribonuclease VapC19): involved in, IMP PMID:16322769
- espC: involved in, IMP PMID:16135231
- fadD28: involved in, IMP PMID:16322769
- hsaA: involved in, IMP PMID:15928073
- mce1D: involved in, IMP PMID:15928073
- tgs4: involved in, IMP PMID:16893682
- sadH (Putative oxidoreductase SadH): involved in, IMP PMID:16893682
- eccCb1: involved in, IMP PMID:15928073
- lpqH: involved in, IMP PMID:16177361
- glnB: involved in, IMP PMID:16322769
- Rv2929 (Uncharacterized protein Rv2929): involved in, IMP PMID:16322769
- espE (ESX-1 secretion-associated protein EspE): involved in, IMP PMID:15928073
- mce1B: involved in, IMP PMID:15928073; involved in, IMP PMID:16322769
- mymA (Putative FAD-containing monooxygenase MymA): involved in, IMP PMID:16893682
- Rv3087: involved in, IMP PMID:16893682
- mce1C: involved in, IMP PMID:15928073
- pstS3: involved in, IMP PMID:15928073
- adhD (Putative alcohol dehydrogenase D): involved in, IMP PMID:16893682
- Rv0201c (Conserved protein): involved in, IMP PMID:16322769
- PPE13 (Uncharacterized PPE family protein PPE13): involved in, IMP PMID:16322769
- Rv0325 (Uncharacterized protein): involved in, IMP PMID:16322769
- mce1F: involved in, IMP PMID:15928073
- Rv0177: involved in, IMP PMID:15928073; involved in, IMP PMID:16322769
- lpqY: involved in, IMP PMID:15928073
- clgR: involved in, IDA PMID:20688819
- sugA (Trehalose transport system permease protein SugA): involved in, IMP PMID:15928073
- Rv0497 (Uncharacterized protein Rv0497): involved in, IMP PMID:16322769
- eccD1 (ESX-1 secretion system protein EccD1): involved in, IMP PMID:15928073
- eccCa1: involved in, IMP PMID:15928073
- eccA1: involved in, IMP PMID:15928073
- sugC: involved in, IMP PMID:15928073
- fadE28: involved in, IMP PMID:15928073
- Rv2235 (Uncharacterized SURF1-like protein Rv2235): involved in, IMP PMID:11716786
- pstA1 (Phosphate transport system permease protein PstA 1): involved in, IMP PMID:15928073
- lipR (Putative acetyl-hydrolase LipR): involved in, IMP PMID:16893682
- secA2: involved in, IMP PMID:17030572
- mce1A: involved in, IMP PMID:15928073
- Rv0175: involved in, IMP PMID:15928073
- ipdA (Cholesterol ring-cleaving hydrolase IpdA subunit): involved in, IMP PMID:15928073
- pstC2 (Phosphate transport system permease protein PstC 2): involved in, IMP PMID:15928073
- Rv1357c: involved in, IMP PMID:16322769
- fadA2: involved in, IMP PMID:16322769
- hsaD: involved in, IMP PMID:15928073
- lprK: involved in, IMP PMID:15928073
- ipdB (Cholesterol ring-cleaving hydrolase IpdB subunit): involved in, IMP PMID:15928073
- ndhA: involved in, IMP PMID:16322769
- sigE: involved in, IMP PMID:11489128
- Rv0176: involved in, IMP PMID:15928073; involved in, IMP PMID:16322769
- espA: involved in, IDA PMID:20585630; involved in, IMP PMID:16030141
- Rv0365c (Conserved protein): involved in, IMP PMID:11716786
- Rv0481c: involved in, IMP PMID:16322769
- drrA: involved in, IMP PMID:16322769
- tam (Probable trans-aconitate 2-methyltransferase): involved in, IMP PMID:16322769
- pstB1 (Phosphate import ATP-binding protein PstB 1): involved in, IMP PMID:15928073
- fadE29: involved in, IMP PMID:15928073
- arfB (Uncharacterized membrane protein ArfB): involved in, IMP PMID:16322769
- mtrA: involved in, IMP PMID:16629667
- sugB (Trehalose transport system permease protein SugB): involved in, IMP PMID:15928073
- Rv0178: involved in, IMP PMID:15928073
- mshD: involved in, IMP PMID:16923891
- espB: involved in, IMP PMID:17676952
- mbtM: involved in, IMP PMID:15164622
- fadD13: involved in, IMP PMID:16893682
- eis: involved in, IMP PMID:10629183

biotin biosynthetic process (biological process, GO:0009102)
- bioA: involved in, IDA PMID:16984394; involved in, IDA PMID:19345718
- bioD: involved in, IDA PMID:20565114
- bioF1: involved in, IDA PMID:16769720

branched-chain amino acid biosynthetic process (biological process, GO:0009082)
- ilvE: involved in, IDA PMID:15471546
- ilvG: involved in, IDA PMID:20884690
- ilvD: involved in, IDA PMID:20864475
- ilvB1: involved in, IDA PMID:19542000

branched-chain amino acid metabolic process (biological process, GO:0009081)
- ilvE: involved in, IDA PMID:20445230

cAMP biosynthetic process (biological process, GO:0006171)
- Rv1318c: involved in, IDA PMID:15182360
- cya: involved in, IDA PMID:11447108
- lipJ: involved in, IDA PMID:15678099
- Rv1647: involved in, IDA PMID:15500449
- Rv1319c: involved in, IDA PMID:15182360
- Rv2212: involved in, IDA PMID:16925585

carbohydrate metabolic process (biological process, GO:0005975)
- mdh: involved in, IDA PMID:8959151

carbohydrate phosphorylation (biological process, GO:0046835)
- mak: involved in, ISS

carbon fixation (biological process, GO:0015977)
- accE5: involved in, IDA PMID:16354663
- accD4: involved in, IDA PMID:16354663
- accD5: involved in, IDA PMID:16354663
- accA3: involved in, IDA PMID:16354663

carbon utilization (biological process, GO:0015976)
- Rv3273: involved in, IDA PMID:19438226

carotenoid biosynthetic process (biological process, GO:0016117)
- crtB: involved in, ISS

carotenoid catabolic process (biological process, GO:0016118)
- Rv0654: involved in, IDA PMID:20929460

catechol-containing siderophore biosynthetic process (biological process, GO:0019540)
- mbtB: involved in, IMP PMID:10655517
- ideR: acts upstream of negative effect, IMP PMID:7591059
- mbtK: involved in, TAS PMID:15695811
- mbtG: involved in, IDA PMID:16461464
- mbtL: involved in, IDA PMID:16461464
- mbtI: involved in, IDA PMID:16923875
- mbtN: involved in, IDA PMID:16461464

cell division (biological process, GO:0051301)
- clpX: involved in, IMP PMID:20625433
- pstS3: involved in, IDA PMID:19109339
- rodA: involved in, IDA PMID:16040206
- ftsX: involved in, ISS

cell redox homeostasis (biological process, GO:0045454)
- trxA: involved in, IDA PMID:10049495; involved in, IDA PMID:14871480; involved in, TAS
- tpx: involved in, IDA PMID:14871480
- dlaT: involved in, IDA PMID:11799204; involved in, TAS
- Rv0688: involved in, IDA PMID:15863094
- ahpC: involved in, IDA PMID:11799204; involved in, IDA PMID:14871480; involved in, IMP PMID:9660963
- fgd1: involved in, TAS
- ahpD: involved in, IPI PMID:11799204
- cds1: involved in, IMP PMID:34439535
- lpdC: involved in, IDA PMID:11799204
- whiB3: involved in, IDA PMID:19680450
- sodC: involved in, IMP PMID:11119546
- trxB: involved in, IDA PMID:10049495; involved in, IDA PMID:14871480
- mpt53: involved in, IDA PMID:14597624

cell wall macromolecule biosynthetic process (biological process, GO:0044038)
- aftA: involved in, IDA PMID:16595677
- glfT2: involved in, IDA PMID:18055597
- wecA: involved in, ISS
- glfT1: involved in, IDA PMID:18248822

cell wall modification (biological process, GO:0042545)
- Rv0805: involved in, IDA PMID:19801656

cell wall organization (biological process, GO:0071555)
- glfT2: involved in, IDA PMID:18055597
- wecA: involved in, ISS
- glfT1: involved in, IDA PMID:18248822

cell wall organization or biogenesis (biological process, GO:0071554)
- ripA: involved in, IMP PMID:18463693

cell wall polysaccharide biosynthetic process (biological process, GO:0070592)
- glfT2: involved in, IDA PMID:10934214
- dprE2: involved in, IDA PMID:16291675
- dprE1: involved in, IDA PMID:16291675

cellular detoxification (biological process, GO:1990748)
- dlaT: involved in, IDA PMID:16368957
- vapB2: involved in, IMP PMID:20011113
- senX3: involved in, IMP PMID:14715274
- lpdA: involved in, IMP PMID:17097323

cellular response to acidic pH (biological process, GO:0071468)
- lipV: involved in, IDA PMID:24234750
- mshD: involved in, IMP PMID:16923891
- virS (HTH-type transcriptional regulator VirS): involved in, IEP PMID:14568148

cellular response to antibiotic (biological process, GO:0071236)
- pepD: involved in, IMP PMID:20061478

cellular response to cold (biological process, GO:0070417)
- sigF: involved in, IEP PMID:8610119

cellular response to decreased oxygen levels (biological process, GO:0036294)
- narG: involved in, IGI with UniProtKB:O06560 PMID:21048946
- narH: involved in, IGI with UniProtKB:P9WJQ3 PMID:21048946

cellular response to heat (biological process, GO:0034605)
- sigH: involved in, IMP PMID:11567012
- groES: involved in, IMP PMID:8954912

cellular response to hydrogen peroxide (biological process, GO:0070301)
- mshD: involved in, IMP PMID:16923891

cellular response to hypoxia (biological process, GO:0071456)
- ppk: involved in, IMP PMID:17630969
- hspX: involved in, IEP PMID:18434250
- Rv2258c: involved in, IEP PMID:18434250
- gmdA: involved in, IEP PMID:18434250
- icl: involved in, IEP PMID:18434250
- Rv2257c (Beta-lactamase-related domain-containing protein): involved in, IEP PMID:18434250
- ponA1: involved in, IEP PMID:18434250

cellular response to iron ion starvation (biological process, GO:0010106)
- mbtB: involved in, IEP PMID:11722747
- htm: involved in, IEP PMID:17464057
- Rv2895c: involved in, IEP PMID:18461140
- eccA3: involved in, IEP PMID:19846780
- pks2: involved in, IEP PMID:17464057
- irtA: involved in, IEP PMID:18461140
- mbtA: involved in, IEP PMID:11722747
- Rv3402c: involved in, IEP PMID:11722747
- irtB: involved in, IEP PMID:18461140
- pckG: involved in, IEP PMID:9864233
- hupB: involved in, IEP PMID:17028216
- mbtI: involved in, IEP PMID:11722747
- tcrX: involved in, IEP PMID:17464057
- Rv1875 (Pyridoxamine 5'-phosphate oxidase N-terminal domain-containing protein): involved in, IEP PMID:11722747

cellular response to magnesium starvation (biological process, GO:0010350)
- Rv3377c: involved in, IDA PMID:21244530

cellular response to nitrate (biological process, GO:0071249)
- narG: involved in, IGI with UniProtKB:O06560 PMID:21048946
- narH: involved in, IGI with UniProtKB:P9WJQ3 PMID:21048946

cellular response to nitric oxide (biological process, GO:0071732)
- mpa: involved in, IMP PMID:17082771
- narG: involved in, IGI with UniProtKB:O06560 PMID:21048946
- narH: involved in, IGI with UniProtKB:P9WJQ3 PMID:21048946

cellular response to nitrogen starvation (biological process, GO:0006995)
- ureB: involved in, IEP PMID:7559354
- ureA: involved in, IEP PMID:7559354
- ureC: involved in, IEP PMID:7559354
- sigF: involved in, IEP PMID:8610119

cellular response to oxidative stress (biological process, GO:0034599)
- fpg2: involved in, IMP PMID:18457574
- nei1: involved in, IMP PMID:18457574
- cysD: involved in, IEP PMID:15184554
- cysNC: involved in, IEP PMID:15184554

cellular response to oxygen levels (biological process, GO:0071453)
- lsr2: involved in, IMP PMID:24895305

cellular response to phosphate starvation (biological process, GO:0016036)
- pstS3: involved in, IDA PMID:20933472
- pknD: involved in, IDA PMID:20933472
- pstS1: involved in, IEP PMID:1612766; involved in, IEP PMID:2118164
- regX3: involved in, IDA PMID:19686042

cellular response to potassium ion starvation (biological process, GO:0051365)
- kdpF (Probable membrane protein KdpF): involved in, IDA PMID:12581360

cellular response to starvation (biological process, GO:0009267)
- mpt64: involved in, IEP PMID:11929527
- hspX: involved in, IEP PMID:11929527
- grpE (Protein GrpE): involved in, IEP PMID:11929527
- tig: involved in, IEP PMID:11929527
- Rv2557 (Uncharacterized protein Rv2557): involved in, IEP PMID:11929527
- Rv2558 (Uncharacterized protein Rv2558): involved in, IEP PMID:11929527
- apa: involved in, IEP PMID:11929527

cellular response to sulfur starvation (biological process, GO:0010438)
- cysD: involved in, IEP PMID:15184554
- cysNC: involved in, IEP PMID:15184554

cellular response to superoxide (biological process, GO:0071451)
- dnaK: involved in, IEP PMID:8900541
- hsp: involved in, IEP PMID:8900541
- htpG: involved in, IEP PMID:8900541

cellular response to xenobiotic stimulus (biological process, GO:0071466)
- PPE51: involved in, IMP PMID:32139546; involved in, IMP PMID:32138343

cellulose catabolic process (biological process, GO:0030245)
- celA1: involved in, IDA PMID:15824123

ceramide catabolic process (biological process, GO:0046514)
- Rv0669c: involved in, IDA PMID:10593963; involved in, IDA PMID:20139604

chalcone biosynthetic process (biological process, GO:0009715)
- pks18 (Alpha-pyrone synthesis polyketide synthase-like Pks18): involved in, IDA PMID:12941968
- pks11: involved in, IDA PMID:12941968

cholesterol catabolic process (biological process, GO:0006707)
- cyp142: involved in, IDA PMID:20843794; involved in, IDA PMID:20889498
- cyp125: involved in, IDA PMID:19846551; involved in, IDA PMID:20545858; involved in, IMP PMID:20545858
- hsaA: involved in, IDA PMID:20448045
- kshA: involved in, IDA PMID:19234303
- hmp: involved in, IDA PMID:19234303
- hsaC: involved in, IDA PMID:17264217; involved in, IDA PMID:19300498
- kstD: involved in, IDA PMID:18031290; involved in, IDA PMID:19717592
- fadE28: involved in, NAS PMID:22045806
- hsaB: involved in, IDA PMID:20448045
- fadE29: involved in, NAS PMID:22045806
- Rv2216: involved in, IDA PMID:20843794

cholesterol import (biological process, GO:0070508)
- mkl: involved in, IDA PMID:18334639

cholesterol metabolic process (biological process, GO:0008203)
- hmp: involved in, IDA PMID:19906176

chondroitin sulfate proteoglycan biosynthetic process (biological process, GO:0050650)
- Rv2959c: involved in, IMP PMID:15292265

chorismate biosynthetic process (biological process, GO:0009423)
- aroB: involved in, TAS
- aroA: involved in, IDA PMID:12699693; involved in, TAS
